Organism: Caenorhabditis elegans
Source: TargetScan Worm 6.2
Method: predicted from conserved seed matches in 3' UTRs; 8mer sites are usually the strongest, then 7mer-m8 and 7mer-A1

Predicted targets with a conserved site (32):
acn-1, D2030.2, rpn-1, srsy-2, mfsd-8.4, tlk-1, myo-5, W05H9.3, F26F12.3, adbp-1, T04C12.8, immt-1, unc-57, ifet-1, ref-2, atg-13, D2023.1, ubc-3, lin-41, lin-45, lgc-57, capa-1, mob-2, unc-54, col-99,
atg-2, F33H2.3, C05E11.7, sto-2, C18B12.4, clu-1, abf-5

microRNA family (representative): cel-miR-2208a
